negative regulation of lymphangiogenesis
Macaca mulatta, Gene Ontology annotations

Any process that stops, prevents or reduces the frequency, rate or extent of lymphangiogenesis.

Identifier: GO:1901491
Synonyms: down regulation of lymph vessel formation; down regulation of lymphangiogenesis; down-regulation of lymph vessel formation; down-regulation of lymphangiogenesis; downregulation of lymph vessel formation; downregulation of lymphangiogenesis
Parent terms: is a negative regulation of developmental process; is a regulation of lymphangiogenesis
Regulates: negatively regulates lymphangiogenesis
Aspect: biological process
Evidence codes: IEA electronic annotation

Genes annotated directly (1):
- FOXC1 (forkhead box C1): involved in, IEA
